microRNA set: apical constriction (GO:0003383)
Species: Homo sapiens
Database: miEAA, GO Annotations indirect mature

microRNAs (33):
- hsa-miR-922
- hsa-miR-3659
- hsa-miR-191-5p
- hsa-miR-4804-3p
- hsa-miR-6790-5p
- hsa-miR-181b-5p
- hsa-miR-6838-5p
- hsa-miR-330-3p
- hsa-miR-218-5p
- hsa-miR-424-5p
- hsa-miR-16-5p
- hsa-miR-5586-3p
- hsa-miR-6867-5p
- hsa-miR-93-5p
- hsa-miR-23b-3p
- hsa-miR-5197-3p
- hsa-miR-181a-5p
- hsa-miR-20a-5p
- hsa-miR-15b-5p
- hsa-miR-195-5p
- hsa-miR-6818-5p
- hsa-miR-4658
- hsa-miR-574-5p
- hsa-miR-15a-5p
- hsa-miR-1236-5p
- hsa-miR-181d-5p
- hsa-miR-1-3p
- hsa-miR-4693-3p
- hsa-miR-497-5p
- hsa-miR-335-5p
- hsa-miR-4720-3p
- hsa-miR-181c-5p
- hsa-miR-636
